Set: RMUGS
Species: Homo sapiens
Database: Harmonizome dataset CCLE Cell Line Gene CNV Profiles
Description: cell line derived from ovary (Cancer Cell Line Encyclopedia)
Set type: cell line
Association: gene-cell line associations by copy number variation of gene across cell lines
Measurement: copy number variation by microarray

High copy number (1030):
PDE4DIP THSD4 TYRO3P NRG4 FBXO22-AS1 FBXO22 MIR4313 CIMAP1C DNM1P35 ISL2 TMEM266 NR2E3 ETFA SNX33 CSPG4 EID3 TSPAN3 MYO9A CPEB2 CPEB2-DT NEIL1 MIR631 MAN2C1 GOLGA6D GOLGA6C PRMT2IP
COMMD4 IMP3 GOLGA6A LARP6 THAP10 IDH3A LOC645752 LOC91450 SH2D7 CIB2 PPCDC SCAMP5 LOC253044 LINGO1 UBL7 UBL7-DT LINC00597 SEMA7A PSTPIP1 LOC729739 CYP11A1 TBC1D2B EDC3 CLK3 ARID3B
LOC283731 ISLR2 ISLR STRA6 REC114 TBC1D21 NPTN INSYN1 CD276 LOXL1-AS1 LOXL1 STOML1 SNUPN PTPN9 SIN3A DDX11L10 SCAMP2 FAM219B MPI COX5A RPP25 RCN2 ACSBG1 UBE2Q2 HYKK
CHRNA5 IREB2 PSMA4 CHRNA3 CHRNB4 CT62 CCDC33 LRRC49 HCN4 HEXA-AS1 NEO1 CYP1A1 LMAN1L CYP1A2 ULK3 CPLX3 MIR4513 CSK ADPGK-AS1 MIR630 HIGD2B TMEM202 ARIH1 CHST11 ST20-AS1
MTHFS ST20-MTHFS ST20 MINAR1 SENP8 CELF6 PKM GRAMD2A PARP6 CRABP1 ADPGK BBS4 DNAJA4 SKIC8 CTSH MORF4L1 MIR184 TMED3 ADAMTS7 HMG20A HEXA SYNGR4 KDELR1 RASGRF1 CYTH2
LMTK3 NTN5 DBP CA11 LINC00927 SPHK2 RPL18 SPACA4 SACK1E BCAT2 FUT2BP GOLGA6B LIN7B C19orf73 NTF4 CGB8 CGB5 CGB7 CGB1 CGB2 SNAR-G1 SNAR-G2 KCNJ14 GRWD1 GRIN2D
HRC TRPM4 PPFIA3 BCL2A1 PEAK1 ANKRD34C FTL BAX HSD17B14 DHDH NUCB1 CGB3 LHB RUVBL2 GYS1 KCNA7 SNRNP70 LOC646938 EMP3 CABP5 PLA2G4C TMEM143 ODAD1 ZNF114 SNAR-C3
SNAR-C4 TPRX1 CRX SULT2A1 CARD8-AS1 LIG1 SNAR-A2 SNAR-A12 SNAR-C5 SNAR-C1 SNAR-C2 SNAR-A1 SNAR-A13 RASIP1 IL16 MAMSTR PIR PIR-FIGF FUT1 IZUMO1 FGF21 ZFAND6 FAH TLNRD1 MESD
MIR4514 CFAP161 FUT2 MIR4324 SIGLEC16 STARD5 TMC3 SIGLEC11 LOC729911 PLEKHA4 PPP1R15A UACA NAPSA KCNC3 KLK5 KLK6 KLK7 ELSPBP1 KLK4 BSPH1 SAXO2 MEX3B SELENOW DNM1P41 EHD2
MYH14 CARD8 ARNT2 MIR549A ABHD17C SNAR-D SNAR-B2 SNAR-B1 AGBL1-AS1 CD37 DKKL1 TEAD2 ZNF473 IZUMO2 MIR4749 PNKP KLK8 KLK9 KLK12 KLK10 KLK11 CTU1 SIGLEC7 SIGLEC17P CD33
SIGLECL1 FUZ PTOV1-AS1 MED25 PTOV1 SIGLEC8 TULP2 OR11H2 MIR125A MIR99B MIRLET7E SPACA6 FLT3LG SLC17A7 GFY PIH1D1 KASH5 ALDH16A1 PTH2 KLK3 KLKP1 KLK2 GPR32 SNORD88C TMEM277P
SNORD88A SNORD88B KLK1 ACP4 C19orf48P MIR4515 TM6SF1 CPEB1 LOC283692 LOC338963 AP3B2 LOC283693 WHAMM FSD2 SCARNA15 MYBPC2 LRRC4B ASPDH JOSD2 SYT3 EMC10 NR1H2 POLD1 GARIN5A SPIB
SNAR-F C19orf81 NAPSB MIR3190 MIR3191 TXNRD1 BBC3 MEIS3 BICRA C5AR2 C5AR1 DHX34 CCDC9 INAFM1 EFL1 MIR150 SNORD32A SNORD34 SNORD33 RPL13A RPS11 SNORD35A SNORD35B SLC6A16 HSF4
MATCAP1 NOL3 FBXL8 EXOC3L1 TRADD B3GNT9 ELMO3 E2F4 MIR328 PHAF1 RRAS GOLGA6L4 PRRG2 PRR12 ZNF473CR KLK14 KLK13 SIGLEC9 IGLON5 LOC440300 GOLGA2P7 AP2A1 CLDND2 C19orf84 VSIG10L
ETFB NKG7 LIM2 ZNF766 MIR643 ZNF480 SIGLEC10 LOC100129083 CEACAM18 ZNF610 OR4K1 OR4K5 OR4M1 OR4Q3 OR4K2 OR4N2 HAS1 FPR1 MIR4751 ATF5 RAMAC ARHGAP35 TMEM160 CLEC11A SHANK1
C15orf40 BTBD1 BNC1 HDGFL3 ZC3H4 GOLGA6L5P ADM5 MIR5088 IRF3 CEMIP SAE1 SCAF1 NOSIP CPT1C SNAR-E AP2S1 CBFB KPTN ZNF541 VRK3 LINC01530 TSKS PPP2R1A SIGLEC6 SIGLEC12
ZNF137P ZNF701 ZNF611 ZNF600 ZNF83 ZNF880 ZNF528 PEX11A PLIN1 MESP1 MESP2 WDR93 HDDC3 MAN2A2 FES FURIN UNC45A RCCD1 MIR5094 ANPEP ARPIN PRC1-AS1 PRC1 ARPIN-AP3S2 AP3S2
SV2B VPS33B ZNF320 TICRR SH3GL3 NUP62 NPAS1 BLM TBC1D17 AKT1S1 MIR4750 PRMT1 BCL2L12 UBE2Q2P16 BIRC8 FAM90A27P FCGRT FKRP STRN4 SLC1A5 PNMA8B CALM3 PPP5D1P PTGIR DACT3
GNG8 DACT3-AS1 NAPA-AS1 NAPA SLC8A2 ZNF175 LETR1 LINC00924 NMB LINC00933 WDR73 ZSCAN2 SCAND2P FPR2 ZNF836 PRKD2 MIR320E MIR548AP FAM174B ZNF160 IL4I1 ZNF534 ZNF808 PNMA8A CCDC8
ZNF816 ZNF577 RGMA KIF7 C15orf32 ST8SIA2 LINC00930 PDE8A ALPK3 SIGLEC5 ZNF702P PML SLC28A1 RCN3 VN1R4 VN1R2 ZNF845 ZNF677 ZNF765 ZNF525 CRTC3 UBE2Q2P1 SEC11A ZNF415 ZNF347
ZNF592 ZNF613 AGBL1 EFL1P1 ZNF578 FPR3 MRPS11 MRPL46 LINC00923 KLK15 TENM1 IDH2 ZNF749 ZNF17 VN1R1 KLHL25 MIR1276 NGRN DET1 AEN MIR1179 MIR3529 MIR7-2 ISG20 ZNF667-AS1
ZNF471 MIR3175 LOC100507217 MFGE8 ACAN HAPLN3 ZNF304 TRAPPC2B ZNF547 ZNF543 ZNF548 GABARAPL3 SLCO3A1 ZNF460 GDPGP1 CIB1 SEMA4B TTLL13 ASB9P1 ZNF649 PEG3-AS1 PEG3 MIMT1 ZNF710 ZNF221
TPM3P9 ZNF226 LILRP2 ZNF616 NTRK3-AS1 ZNF816-ZNF321P NANOS2 NOVA2 GIPR MIR642B MIR642A MIR330 EML2-AS1 EML2 SNRPD2 QPCTL ZNF233 CCDC61 MIR769 PGLYRP1 PPP5C ZNF416 ZIK1 ZNF134 ZNF530
HIF3A ZNF417 ZNF586 ZNF773 ZNF154 ZNF550 ZNF671 ZNF551 ZNF776 PPM1N VASP ZNF321P FOSB RTN2 OPA3 GPR4 NOP53 SNORD23 ZNF667 ZNF835 SMIM17 ZNF813 ZNF419 HOMER2 DKFZP434J0226
ZNF772 IGFL3 IGFL2 IGFL1 IGFL4 ZNF774 ZNF761 CXCL17 CNFN LIPE CIC PAFAH1B3 MEGF8 TMEM145 PRR19 FBXO46 LOC388553 DMWD SIX5 DMPK ZNF841 ZNF614 ZIM2 ZNF350 AURKC
ZNF805 NTRK3 ZNF665 ARRDC4 ZNF284 ZNF222 ZNF223 ZNF155 ZNF45 LOC100505715 ZNF404 ZNF234 CHD2 LILRB1 LILRB4 SYMPK VSTM1 PSG9 TARM1 ZNF582 ZNF227 FKBP1AP1 ZNF587B ZNF587 ZNF814
ZNF112 ZNF235 FOXA3 IRF2BP1 MYPOP ZNF211 ZNF542P ZIM3 DUXA ZSCAN4 OSCAR ZNF582-DT ZNF583 ERCC1 POLR1G KLC3 CYP2A13 ERCC2 ZNF544 ZFP28 ZNF552 ZNF180 CYP2F1 ZNF229 NCR1
NLRP7 NR2F2 MIR1469 CEACAM20 SELENOS FCAR LOC100507472 SNRPA1 ZSCAN1 CEACAM1 UGT2B28 CEACAM8 ZNF135 RSPH6A B9D2 EXOSC5 TMEM91 GSK3A ERF USP29 ZNF8 ZNF526 DEDD2 ZNF264 LOC100379224
ZNF225 ZNF224 MARK4 IQGAP1 CKM BLOC1S3 EXOC3L2 ZNF230 IRGC ZNF283 ETHE1 ZNF428 SRRM5 ZNF575 ZNF576 CADM4 PLAUR XRCC1 IRGQ PINLYP GRIK5 ZNF574 MYADM PSG7 LILRA1
ZNF28 ADAMTS8 ZBTB44 LOC646862 ZNF584 LOC100128398 ZNF418 ZNF549 NDUFA3 SPATA8 NLRP5 PPP1R13L ZNF329 AXL HNRNPUL1 CCDC97 ZNF274 ZNF470 MIR4323 LOC100505622 POU2F2 MCTP2 CYP2G1P ZSCAN22 B3GNT8
BCKDHA ERICH4 DMAC2 TGFB1 MIR4714 CEACAM7 DPRX LOC284379 NLRP2 MIR4754 ZNF432 ZNF497 A1BG-AS1 A1BG ZNF837 CACNG6 CACNG8 MIR935 TRAPPC6A CLASRP GEMIN7 ZNF296 PPP1R37 MIR517B MIR520G
MIR520D MIR516B1 MIR518A2 MIR517C MIR518D MIR522 MIR521-1 MIR518A1 MIR519A1 MIR527 MIR520H MIR516A1 MIR518E NKPD1 RABAC1 ATP1A3 LYPD3 PHLDB3 ZNF615 SLC27A5 ZBTB45 KCNN4 SMG9 LYPD5 LILRA2
KIR3DX1 LAIR2 LRRK1 CYP2S1 HNRNPA1P10 TMC4 CNOT3 LENG1 MBOAT7 ZSCAN5B GALP ZNF256 CEACAM22P C19orf18 ZNF606 TFPT FAM169BP ALDH1A3 PRPF31 ZNF132 ZSCAN18 ZNF444 SYNM LRRC28 TTC23
MIR1323 MIR498 MIR512-2 MIR512-1 MIR520E MIR519E MIR515-1 MIR515-2 MIR523 MIR525 MIR520C MIR520A MIR521-2 MIR519D MIR526A1 MIR524 MIR520F MIR517A MIR520B MIR518C MIR518B MIR518F MIR526B MIR1283-1 MIR519C
TSEN34 LYPD4 DMRTC2 RPS19 CD79A ARHGEF1 CEACAM3 PSG2 PSG3 TM2D3 ZNF628 NAT14 SHISA7 UBE2S ISOC2 LOC284344 PSG6 LYSMD4 TEX101 MIR1283-2 MIR516A2 CEACAM21 CEACAM5 CEACAM4 MIR519A2
MIA-RAB4B RAB4B-EGLN2 EGLN2 RAB4B MIA NUMBL COQ8B DNM1P46 PRG1 CD177 GP6 ZNF331 CHSY1 MIR516B2 MIR526A2 CACNG7 PRKCG ZNF579 FIZ1 ZNF324 ZNF446 PGPEP1L SBK2 SBK3 CYP2B6
LILRB5 MEF2A IGSF23 LINS1 ZNF324B NLRP13 ASB7 ZNF787 TMEM86B PPP6R1 PSG4 NLRP12 MIR372 MIR373 MIR371B MIR371A NLRP8 NLRP4 MIR519B HSPBP1 TMEM150B ZNF71 NLRP11 PSG11 BRSK1
RPL28 SSC5D IL11 KMT5C COX6B2 TMEM238 GARIN5B TMEM190 OR4F15 SULT2B1 CHMP2A TRIM28 TARS3 OR4F6 UBE2M CYP2A6 ITPKC ACTMAP SNRPA IGF1R PCSK6 RELB ZNF524 LILRB2 CDC42EP5
LENG9 LENG8 ZNF468 LAIR1 PSG1 LILRA4 APOC4-APOC2 APOC4 APOC1P1 APOC2 CLPTM1 MIR4531 CENPBD2P RPS9 CYP2B7P ZSCAN5A ZNF865 CEACAM6 EPS8L1 RDH13 SPATA41 PCAT19 LILRA5 CCDC106 ZNF581
ZNF580 U2AF2 MIR4752 TNNT1 PTPRH DNAAF3 SYT5 TNNI3 APOC1 PVR MZF1 LOC100131691 ADAMTS17 ZNF784 CERS3 OR4F13P TTYH1 APOE CEACAM19 PPP1R12C PSG5 EPN1 CEACAM16 TOMM40 NECTIN2
BCAM TRIM49 BLVRB AKAP13 CYP2A7 BCL3 CBLC LTBP4 LINC00662 SERTAD3 LOC642423 PSG8 FFAR3 SHKBP1 SERTAD1 HIPK4 PRX PLD3 LILRB3 NLRP9 C19orf47 MIR641 CCNP TTC9B ZNF829
ANKS1B LILRA6 RPS5 MAP3K10

Low copy number (1446):
EPB41L2, KLHL14, LINC00242, ARG1, CTAGE9, WBP11P1, WDR27, C6orf120, ERMARD, CCN2, ENPP3, ENPP1, AKAP7, OR2A4, DYNLT2, THBS2, SMLR1, PHF10, CLEC1B, RMND5A, RNF103-CHMP3, MEFV, MIR5011, ZNF407, FGF3,
ME2, TMEM200A, SAMD3, SPATA17, MED23, LOC100506990, STIL, MAGI1, LINC00574, LINC01630, ELAC1, LPAR4, KCNH1, TCF4, MEX3C, CCDC3, TNMD, PBX1, MRO, PCDH19, MAPK4, LOC729732, LINC00290, HS3ST2, HDX,
MIR5009, ASAH2, DMBT1, CHM, KLHL4, DONSON, SON, HIVEP3, GSTA2, OR4N3P, CRYZL1, USP31, GART, ATP5PO, SLC5A3, MRPS6, REREP3, LINC00310, SMIM11, KCNE2, F2RL3, SIN3B, SMAD4, IFI30, PIK3R2,
IL10RB-DT, MIR3188, JUND, DNAJC28, LRRC25, MIR3189, GDF15, PGPEP1, IFNAR2, IL10RB, LSM4, LINC01548, CD28, IFNAR1, JAK2, RPL18A, JAK3, SNORA68, LILRA3, KCNN1, MAP1S, ARRDC2, UNC13A, IL12RB1, LINC00649,
WIZ, MIR1470, RASAL3, PGLYRP2, TEKTL1, CASP14, SLC1A6, OR7A5, OR7A10, OR7C1, OR7A17, ZNF333, OR7C2, CYP4F3, CYP4F22, OR10H5, CYP4F24P, OR10H3, OR10H4, LINC00661, LINC00905, OR10H1, UCA1, HAUS8, IFNGR2,
NOTCH3, MVB12A, BST2, NXNL1, NR2F6, OCEL1, PLVAP, USE1, CHERP, DDA1, GTPBP3, MRPL34, ANO8, PGLS, SLC27A1, USHBP1, ANKLE1, BABAM1, ABHD8, C19orf44, MPV17L2, IQCN, LOC729966, SSBP4, ISYNA1,
CTLA4, ICOS, INSL3, TMEM50B, B3GNT3, FCHO1, DNASE2, CCDC124, MIR639, NIBAN3, JUNB, DNAJB1, SLC5A5, MAST3, SNORD41, RTBDN, RNASEH2A, PRDX2, MAST1, KLF1, SYCE2, GCDH, FAM32A, GET3, TRIR,
RAB8A, CIB3, HSH2D, HOOK2, BEST2, HOMER3, DDX49, COPE, OR1I1, HACL2, SYDE1, PALM3, DCAF15, PODNL1, IL27RA, RLN3, BRME1, CC2D1A, CYP4F8, IER2, STX10, NACC1, LYL1, TRMT1, SMIM7,
XRCC6P5, EPHX3, BRD4, TMEM221, CALR3, COMP, RAB3A, UBA52, REX1BD, TMEM59L, FKBP8, KXD1, CRLF1, ELL, LINC00928, TPM4, CYP20A1, GIPC1, PTGER1, CLIC6, ADGRE5, DDX39A, EPS15L1, NDUFB7, COLGALT1,
CLEC17A, GADD45GIP1, RAD23A, FBXW9, DAND5, FARSA, DHPS, MAN2B1, WDR83, WDR83OS, CALR, KLF2, TNPO2, NR2C2AP, RFXANK, HAPLN4, NCAN, TM6SF2, SUGP2, TMEM161A, RFX1, ADGRL1, LOC100507373, ASF1B, SAMD1,
PRKACA, LOC113230, MIR181D, MIR181C, MIR24-2, MIR27A, NANOS3, MIR23AHG, MIR23A, MEF2B, MRI1, C19orf53, YJU2B, ZSWIM4, CACNA1A, BORCS8, BORCS8-MEF2B, NWD1, CPAMD8, KLHL26, CRTC1, RHCG, MIR9-3, PDE4C, CASD1,
PEG10, SGCE, COL1A2, CERS1, GDF1, PKN1, MIR9-3HG, LINC00160, HMGN1, BRWD1-AS1, ZNF791, ZNF564, ADGRE3, AP1M1, BET1, ADGRE2, GNG11, ZNF442, ZNF799, ARMC6, TFPI2, MIR4652, MIR489, MIR653, HEPACAM2,
NFIX, FZD1, VWF, TMEM38A, MYO9B, CYP51A1, ABI2, OR10H2, KDM4C, POLG, RAPH1, SH3BGR, TECR, ZNF709, TIPE3, MIR4713, AP4E1, DCAF13P3, USP50, NDUFA13, YJEFN3, CILP2, TSSK6, ONECUT1, RLBP1,
FANCI, ABHD2, SUGP1, ZNF433, ZNF763, GNGT1, MIR3654, SLC25A42, ZNF491, ZNF440, B3GALT5-AS1, GATAD1, MGC16142, PEX1, RBM48, SAMD9, SAMD9L, VPS50, FAM133B, AKAP8, MTERF1, MIR4760, ASNS, MGC72080, B3GALT5,
LRRD1, IGSF5, CBR1, SETD4, CHAF1B, CBR3, MORC3, UPF1, GET1, LEO1, PDK4, PON2, ASB4, KRIT1, LINC00114, USP8, PSMG1, LCA5L, BRWD1, DPY19L2P4, ZNF833P, MIR1266, ZNF823, BCL2L10, HGF,
SPPL2A, ARPP19, TRPM7, TMOD2, MAU2, ZNF563, SLC24A5, CTXN2, MYEF2, GABPB1-IT1, HDC, ZNF439, ZNF441, CALCR, ZNF655, TMEM225B, ZSCAN25, ZKSCAN5, ZNF394, ZBED8L, AKAP8L, MIR548F2, EID1, CLDN12, DSCAM-AS1,
ITSN1, DTWD1, AKAP9, GNAT3, MIR802, OLIG1, ANKIB1, SIM2, FGF7, SEM1, MIR591, DLX5, DLX6, DLX6-AS1, SDHAF3, PON3, PON1, SRI, STEAP4, STEAP1, TEX47, RCAN1, LINC01426, DSCR8, DSCR4,
DSCR10, TMEM130, MIR3609, ZNF627, TMEM191B, PI4KAP1, GNB5, ZNF682, GLDN, LYSMD2, ZNF20, TMOD3, SCG3, RIMBP3, DMXL2, LPAR2, GMIP, PBX4, ATOSA, RNY4, MIR4322, EIF3G, DUT, DNMT1, S1PR2,
SNORD105, SNORD105B, P2RY11, SHFL, ZNF878, MIR4712, GABPB1-AS1, ZNF69, LRRC3, LRRC3-DT, KRTAP10-3, KRTAP10-2, KRTAP10-1, TSPEAR-AS2, CFAP410, KRTAP10-6, KRTAP10-5, KRTAP10-4, SLC27A2, ARPC1B, PDAP1, PTCD1, BUD31, MYH16, SUMO3,
TTLL2, NPTX2, ATP5MF, CYP3A5, KPNA7, CYP3A7, ZNF789, CYP3A7-CYP3A51P, SMURF1, CDK6, TAC1, GNAI1, CEP152, LINC01547, KRTAP10-8, KRTAP12-1, KRTAP12-2, KRTAP12-3, KRTAP12-4, KRTAP10-9, KRTAP10-11, KRTAP10-10, MIR4776-2, MIR4776-1, PKNOX1,
U2AF1, NDUFV3, PCP4, OLIG2, PPP1R9A, OR4N4, LOC100506136, SECISBP2L, SLC25A40, DBF4, TP53TG1, ABCB4, GRM3, TMEM243, STEAP2, TENM3, ETS2, PIGP, UBE2G2, ACP5, MAPK6, SEMA3C, ZNF625, ZNF44, ZNF788P,
ZNF136, OCM2, LINC00323, ATP13A1, ZNF625-ZNF20, ZNF101, LINC00663, ZNF653, PLAC4, MIR3197, ELOF1, PRKCSH, ODAD3, CNN1, ECSIT, ELAVL3, RGL3, EPOR, SWSAP1, RDH8, ZNF700, DSCAM-IT1, KCNE1, PFKL, AIRE,
ICOSLG, PRDX4, CPSF4, ATP5MF-PTCD1, PWP2, GATD3, BRI3, BHLHA15, CROT, RHOV, CYP4F11, PICSAR, LINC00163, GREM1, SCG5, CBS, MIR211, CHAC1, DLL4, VPS18, CD36, PAXBP1-AS1, ARHGAP11A, EPCIP, DSCR9,
SYNJ1, SLC35E1, GATM, AFG2B, CFAP298, LOC283710, TMEM205, PLPPR2, RAB3D, ANGPTL8, BACE2, KLF13, TIMM29, YIPF2, ZNF253, CFAP69, TMED1, MIR199A1, ZNF443, LOC100129027, RSPH1, TFF1, ELAPOR2, DMTF1, MYO5C,
MIR1181, RRP1, LOC284837, CSTB, RRP1B, PDXK, NSMCE3, PPAN-P2RY11, PPAN, C3P1, ZNF844, CDC37, TYK2, GABPB1, DNMT3L, ARPC1A, CCT6A3P, YWHAEP1, BAIAP2L1, TECPR1, ITGB2, ITGB2-AS1, PDE4A, TFF2, GJC3,
TRIM4, OR2AE1, LOC100289656, TMPRSS3, WHAMMP2, SPINT1, SLX9, TFF3, TERB2, MTMR10, FAN1, SSR4P1, LINC00159, PAXBP1, EPCIP-AS1, VPS26C, CDKN2D, KRI1, ATG4D, MIR1238, TTC3, S1PR5, LOC100133286, SLC28A2, MIR147B,
SLC30A4, COXFA4L3, TCP10L, SLC25A13, BLOC1S6, SNORA80A, URB1-DT, CCDC159, SNORA22, CCT6A2P, EVA1C, RUNX1-IT1, KANK2, MIR638, ZNF414, ABCB1, ZNF93, DISP2, PRAM1, ADAMTS10, CFAP47, ZNF506, C19orf38, RIPPLY3, CARM1,
TRRAP, KCNJ15, MIS18A, SPATC1L, FTCD, PCBP3, COL6A1, RIPK4, COL6A2, LOC100287704, LINC00111, ZNF90, MYO5A, MX2, OR7G3, OR7G1, MRPL4, ICAM1, MBD3L1, COL5A3, ZGLP1, FDX2, RAVER1, ANGPTL6, MUC16,
OR1M1, OR7G2, FBXL12, ZNF846, KRTAP10-7, ZNF812P, OR7E24, ZNF699, ZNF559, ZNF177, ZNF559-ZNF177, OR7D4, ZNF561, ZNF561-AS1, GTPBP10, ZNF562, ZNF266, UBL5, PIN1, OR7D2, ZNF426, ZNF273, ERV3-1, ZNF117, RPS28,
NDUFA7, PHGR1, CRYAA, LOC641746, ZNF680, ZNF107, ZNF558, ANKRD63, PAK6-AS1, CCDC9B, PAK6, PLCB2, OR2Z1, ACTL9, ZNF3, ZKSCAN1, ZSCAN21, AZGP1P1, AZGP1, MIR5692C2, CYP3A43, CYP3A4, CD320, PPP1R14D, AGPAT3,
ADAMTS1, CYYR1, GUSB, VKORC1L1, CYP19A1, UMODL1-AS1, COL18A1-AS2, AP1M2, POFUT2, LOC642852, ZNF295-AS1, ZBTB21, DUOX1, DUOXA1, DUOXA2, SDHAP1, DUOX2, LINC00174, CYP4F2, SORD, EMC4, EMC7, PGBD4, LPCAT4, NUTM1,
COPS2, NDUFAF4P1, HMGN2P46, QTRT1, MIR4716, SQOR, SLC44A2, SHC4, TRIM69, ZNF733P, WHAMMP1, TSPAN16, SPC24, DOCK6, MARCHF2, RPUSD2, RAB11B, IVD, KNSTRN, RUNDC3B, MRPL42P5, MIR4999, ANGPTL4, RAB11B-AS1, CERS4,
CHST14, BAHD1, HNRNPM, MIR4748, KRTAP10-12, MAGI2-AS2, MRAP, URB1, LINC00479, SBDS, TMEM248, MCM3AP-AS1, LSS, ICAM5, ICAM4, ZNF121, SIK1, ZNF726, LOC493754, ZNF560, TMCO5B, ZNF735, ZNF736, ZNF138, TRAPPC10,
TRPM2, THBS1, BUB1B, SRP14, SRP14-DT, GTF2IRD1P1, GPC2, PVRIG, COPS6, TRAPPC14, CNPY4, GAL3ST4, CASTOR3P, STAG3, MBLAC1, MIR4658, LAMTOR4, RABGEF1, EXD1, ATP8B4, LINC01005, LOC641367, ZNF100, IKZF2, UNC93A,
RPAP1, LTK, ZNF493, LINC00664, JMJD7, GJD2, MIR155, LINC00515, ACTC1, CTDSPL, MIR1270, CRCP, ASL, ZNF486, ELL3, PIN4P1, NDUFB2, NDUFB2-AS1, ADCK2, SERF2, MIR1282, SERINC4, HYPK, SERF2-C15ORF63, NOP10,
CHRM5, ILF3-DT, SOD1, SEMA3A, EIF3J, EIF3J-DT, SCAF4, CTDSPL2, MKRN1, KCNJ6, KANK3, KNL1, TMEM60, PHTF2, GCHFR, RAD51-AS1, RMDN3, DNAJC17, ZFYVE19, RAD51, C15orf62, MYO1F, HERC2P9, DNM2, TMCO5A,
LINC02915, LINC00112, GALK2, MX1, ATP5PF, GABPA, SLC37A1, ZNF430, GATAD2A, LINC00313, MCM3AP, LOC145845, ICAM3, KCTD7, OLFM2, WDR72, HAVCR1P1, GPR176, INO80, PTTG1IP, OR6B1, SPDYE3, TAF6, GABRA5, OIP5-AS1,
CHP1, SBDSP1, SPDYE7P, ZNF727, NDUFAF1, MIR3942, FBN1, OR2F1, OR2F2, PLA2G4B, JMJD7-PLA2G4B, MIR4310, KDM7A-DT, CDCA7L, TYRO3, ITPKA, ZNF708, SNORD116-8, MRPL39, SNORD116-6, SNORD116-25, SNORD116-27, SNORD116-21, SNORD116-10, SNORD116-12,
SNORD116-24, SNORD116-26, SNORD116-22, SNORD116-23, SNORD116-28, PWAR1, SNORD116-4, SNORD116-1, SNORD116-20, SNORD116-19, SNORD116-18, SNORD116-11, SNORD116-13, SNORD116-15, SNORD116-14, SNORD116-17, SNORD116-16, SNORD64, SNORD107, SNORD108, PWARSN, PWAR5, SNORD115-1, SNORD115-2, SNHG14,
SNURF, NPAP1, SNORD115-3, MAGI2-AS3, HERC2P10, LINC00158, MIR155HG, ZNF85, SEMA3D, INTS4P2, OR2A5, GOLM2, MIR626, DENND2A, MGA, WDR76, MFAP1, PDIA3, CATSPER2P1, SLC12A6, KRTAP19-8, ZNF714, ZNF431, ZSCAN29, LCMT2,
MAPDA, TUBGCP4, ZNF681, LOC100506274, STAG3L4, CCDC32, SNORD115-47, SNORD115-42, SNORD115-45, SNORD115-44, KDM7A, SNORD115-41, SNORD115-23, SNORD115-22, SNORD115-25, SNORD115-24, SNORD115-26, SNORD115-28, SNORD115-40, SNORD115-37, SNORD115-33, SNORD115-30, PWAR4, SNORD115-34, SNORD115-35,
SNORD115-38, SNORD115-39, SNORD115-48, SNORD115-31, SNORD115-32, JAM2, DIP2A-IT1, EPB42, MIR4510, CCNDBP1, TMEM62, YBEY, MRPS33, LINC00319, MIR627, SLC12A1, CSNK1A1P1, ZNF770, RPL13AP17, ACOT9, ZNF43, ZNF626, ZNF254, BMF, FSIP1,
PMS2P1, OIP5, EPO, GNB2, GIGYF1, POP7, FAM131B, ZYX, PDCD6IPP2, GOLGA6L7, EPHB4, TMEM139, CASP2, GSTK1, PILRA, PILRB, SPACDR, MEPCE, PPP1R35, TSC22D4, NYAP1, ZCWPW1, TFR2, PCOLCE, MOSPD3,
ACTL6B, CLCN1, NUSAP1, ANP32AP1, STAG3L3, GPR34, UFSP1, SRRT, TRIP6, SLC12A9, LOC541473, RTF1, DYRK1A, LINC00929, PMS2P4, MOGAT3, PLOD3, FIS1, ZNHIT1, CLDN15, VGF, AP1S1, NAT16, SERPINE1, MIR4653,
ZNF738, SNORD116-5, SNORD116-7, SNORD116-2, PCDH11X, SNORD116-9, SNORD116-3, NCOR1P1, SNORD116-29, SPRED1, SLC37A3, MAPKBP1, FGL2, CLEC4G, LINC01095, NSUN5P2, MIR3914-1, MIR3914-2, TAS2R40, OR2A25, OR2A2, OR2A12, OR2A14, HUNK, LSM6,
TJP1, ST7-AS1, ST7-OT4, DOP1B, SOFU1, KEL, TRPV5, EPHB6, KATNBL1, ILF3, MAP1A, ST7-OT3, WNT2, ASZ1, RPSA2, KRTAP11-1, KRTAP21-3, KRTAP21-2, KRTAP21-1, CD209, SNORD115-20, CLEC4GP1, MIR548F5, KRTAP7-1, TSLIG3B,
RASGRP1, LOC100134868, OR6V1, OR6W1P, OR9A2, LINC02694, SEMA3E, SNORD115-27, DYNC1I1, NCF1B, GTF2IRD2P1, PRSS37, STARD9, HAUS2, LRRC57, UBR1, CDAN1, SNAP23, TTBK2, SSBP1, WEE2, DENND11, WEE2-AS1, C21orf58, ANKRD7,
FAM227B, CLEC2L, KLRG2, FMC1, VPS39, GANC, ZNF106, CAPN3, TMEM87A, STAG3L1, TRIM74, TRIM73, PCNT, CASTOR2, LOC100129148, LUC7L2, FMC1-LUC7L2, MEIS2, MLXIPL, TBL2, BCL7B, ZNF208, PWRN1, AP4M1, ZNF98,
ZNF729, LINC00189, COL18A1-AS1, MIR663A, MIR663AHG, ZNF492, TAS2R41, GOLGA2P9, TAS2R60, EPHA1, OTUD7A, GRIK1-AS1, ACHE, CAPZA2, MUC12, TRIM56, PMS2P9, FCER2, TRAPPC5, MCEMP1, MIR4468, IFT56, ZC3HAV1L, TMEM213, ZC3HAV1,
TRIM24, LOC441242, ADARB1, FRMD5, TRPV6, LINC00113, TGM7, TP53BP1, ST7-AS2, CST7, CTTNBP2, CFTR, RAB19, TMEM270, SAP25, LRCH4, CLDN3, PCOLCE-AS1, ABHD11, FBXO24, BICDL3P, CLDN4, METTL27, VPS37D, MIR590,
LAT2, EIF4H, LIMK1, ACSS1, RETN, PCP2, PET100, STXBP2, XAB2, KRTAP8-1, SNORD115-14, SNORD115-16, SNORD115-17, SNORD115-21, SNORD115-18, SNORD115-19, SNORD115-15, SNORD115-13, CLEC4M, ZNF676, NSUN5, TRIM50, FZD9, FKBP6, PRDM15,
FAM3B, NCF1C, GTF2IRD1, GGTLC1, PODXL, FAM182B, PMS2P5, STAG3L2, AKR1D1, TAS2R4, TAS2R5, TAS2R3, OR9A4, HERC2P7, CLEC5A, CST13P, CST8, AGK, DPH6, ZNF724, AQR, LOC100128573, LTN1, CCDC146, MIR4715,
SLC19A1, ABCG1, PLA2G4D, MUC17, S100B, ZNF337, TDO2, ASIC5, GUCY1B1, NANP, GSAP, OR4M2, KIAA1549, SVOPL, EVI5L, FLJ22184, LYPLA2P2, CCL25, TPST1, NINL, PATL2, CDK14, BUD23, MIR4284, ELN,
DNAJC30, STX1A, AGFG2, UMODL1, KRTAP20-4, KRTAP6-3, KRTAP20-1, KRTAP22-1, KRTAP22-2, KRTAP6-2, KRTAP6-1, ZNF675, ENTPD6, APMAP, VSX1, LOC284798, KRTAP20-3, KRTAP20-2, CAMSAP3, ZNF728, NXT1, CST2, CST9, CST4, CST3,
CSTL1, NSUN5P1, SH2B2, GTF2IRD2B, RCC1L, ZNF92, MYL10, FLJ33581, PMS2P3, POM121C, SPDYE5, GOLGA8EP, TGM5, ZNF99, TAS2R38, KRTAP13-4, KRTAP13-3, KRTAP15-1, ZNF91, SAXO5, ZNF358, MMAA, C4orf51, UBN2, LOC100289561,
UBE3A, CDIN1, LGSN, KRTAP13-1, MIR4327, KRTAP13-2, KRTAP27-1, KRTAP23-1, KRTAP26-1, CLDN17, EIF2AK4, MIR93, MIR106B, MIR25, GINS1, ARMC10, NOBOX, USP16, CCT8, MAP3K7CL, RWDD2B, BACH1, HLCS, SPTBN5, SSC4D,
YWHAG, HYAL6P, NDUFA5, HYAL4, LMOD2, ASB15, TAS2R16, FAM182A, LOC339622, LOC100130880, CREB3L2, ATP6V0A4, CTXN1, TIMM44, MIR490, MBD3L2, MBD3L3, MBD3L4, MBD3L5, MOXD2P, ZNF557, MTPN, LUZP6, AVEN, WNT16,
SPG11, LINC00314, RFC2, WDR4, KRTAP19-7, ADAMTS5, MIR4759, BAZ1B, WHAMMP3, NKX2-2, NAPB, GZF1, CD93, LINC00656, CST1, POM121, MIR4285, SPDYE6, ZNF317, AKR1B1, GOLGA8IP
